# alpha-N-acetylgalactosaminide alpha-2,6-sialyltransferase activity (GO:0001665)

Organism: Mus musculus
Source: miEAA, GO Annotations indirect mature

microRNAs (22):
mmu-miR-466q mmu-miR-671-5p mmu-miR-3473c mmu-miR-669c-3p mmu-miR-1b-5p mmu-miR-329-3p mmu-miR-467f mmu-miR-5107-5p mmu-miR-34c-5p mmu-miR-362-3p mmu-miR-343 mmu-miR-449b mmu-miR-17-5p mmu-miR-872-5p mmu-miR-449c-5p mmu-miR-466f-3p mmu-miR-34b-5p mmu-miR-1894-5p mmu-miR-34a-5p mmu-miR-455-3p mmu-miR-449a-5p mmu-miR-466i-3p
